Set: CGP 12177
Species: Homo sapiens
Database: Harmonizome dataset CTD Gene-Chemical Interactions
Description: A benzimidazole that is benzimidazol-2-one substituted at position 4 by a 3-(tert-butylamino)-2-hydroxypropoxy group. (Chemical Entities of Biological Interest Ontology, CHEBI_73288)
Link: http://ctdbase.org/detail.go?type=chem&acc=C033394
Set type: chemical
Association: gene-chemical associations by manual literature curation
Measurement: association by literature curation

Genes (8):
CFTR, MAPK1, ADRB1, ADRB2, ADRB3, MAPK3, USF1, GH1
